MHF2 (Saccharomyces cerevisiae): relations recorded in curated interaction databases

MHF2 interacts with CNN1 (BioGRID) [PMID 22561346]; MHF1 (IntAct/BioGRID) [PMID 22325783, 22561346, 22696213, 26966246]; NAB2 (BioGRID) [PMID 19840948]; SMC5 (BioGRID) [PMID 25956905].